Organism: Canis lupus familiaris
Source: Gene Ontology annotations
Aspect: molecular function
Evidence codes: IEA electronic annotation

Genes annotated directly (1):
- PLN (phospholamban): enables, IEA

Further genes annotated to more specific terms (22):
ANO9, BCL2, CAV1, CFTR, ENSA, FKBP1B, HAMP, LAMP1, MCUB, MICU1, NEDD4, NEDD4L, PHPT1, SCN1B, SCN3B, SLC30A1, STOM, STOML3, TMC7, WNK1, WNK2, WNK4

GO term: transporter inhibitor activity
Binds to and stops, prevents, or reduces the activity of a transporter.
Identifier: GO:0141110
Parent terms: is a molecular function inhibitor activity; is a transporter regulator activity
Child terms with annotated genes: channel inhibitor activity (21); iron ion transmembrane transporter inhibitor activity (1)
